Organism: Homo sapiens
Source: DSigDB
Evidence: PubChem bioassay activity

Targets (4):
- POLI (DNA polymerase iota): Potency 39.8107 uM; Potency 67.0158 uM
- POLK (DNA polymerase kappa): Potency 44.6684 uM
- TDP1 (tyrosyl-DNA phosphodiesterase 1): Potency 0.3162 uM; Potency 0.4467 uM
- YES1 (YES proto-oncogene 1, Src family tyrosine kinase): Potency 30.7475 uM

Compound: Navitoclax
